# otic vesicle lateral protrusion

Organism: Danio rerio
Source: Alliance of Genome Resources curated wild-type expression
Aspect: zebrafish anatomy

Otic vesicle protrusion that is initially laterally located and then bifurcates and fuses anteriorly with the anterior protrusion, and posteriorly with the posterior protrusion.

Genes expressed here (1):
- adgrg6 (adhesion G protein-coupled receptor G6): (Hatching:Pec-fin, RNA in situ) PMID:24067352

Identifier: ZFA:0000232
Parent terms: is a otic vesicle protrusion
